Organism: Homo sapiens
Source: miEAA, miRWalk GO mature

microRNAs (7):
hsa-miR-1-3p, hsa-miR-125b-5p, hsa-miR-181a-5p, hsa-miR-186-5p, hsa-miR-197-3p, hsa-miR-19b-1-5p, hsa-miR-21-5p

microRNA set: GO0048608 reproductive structure development
